Organism: Homo sapiens
Source: Probes & Drugs

Targets (17):
- KCNK10 (potassium two pore domain channel subfamily K member 10): activator
- RXRA (retinoid X receptor alpha): biochemical pActivity 5.32
- RXRB (retinoid X receptor beta): activator
- SREBF1 (sterol regulatory element binding transcription factor 1): inhibitor
- ALDH1A1 (aldehyde dehydrogenase 1 family member A1): biochemical pActivity 4.53
- OXER1 (oxoeicosanoid receptor 1): biochemical pActivity 5.7
- PPARA (peroxisome proliferator activated receptor alpha): activator
- MAPT (microtubule associated protein tau): biochemical pActivity 4.8
- TRPA1 (transient receptor potential cation channel subfamily A member 1): activator; biochemical pActivity 4.4
- PPARG (peroxisome proliferator activated receptor gamma): biochemical pActivity 5.32
- MYC (MYC proto-oncogene, bHLH transcription factor): inhibitor
- FFP: biochemical pActivity 4.1
- CYP19A1 (cytochrome P450 family 19 subfamily A member 1): biochemical pActivity 4.48
- RXRG (retinoid X receptor gamma): activator
- PTGS2 (prostaglandin-endoperoxide synthase 2): inhibitor; biochemical pActivity 5.01
- FFAR1 (free fatty acid receptor 1): agonist; biochemical pActivity 5.7; cellular pActivity 4.44
- PTGS1 (prostaglandin-endoperoxide synthase 1): inhibitor; biochemical pActivity 4.82

Compound: DOCONEXENT
